positive regulation of cytokine production involved in immune response
Xenopus tropicalis, Gene Ontology annotations

Any process that activates or increases the frequency, rate, or extent of cytokine production that contributes to an immune response.

Identifier: GO:0002720
Parent terms: is a positive regulation of cytokine production; is a positive regulation of production of molecular mediator of immune response; is a regulation of cytokine production involved in immune response
Regulates: positively regulates cytokine production involved in immune response
Aspect: biological process
Evidence codes: IBA biological aspect of ancestor

Genes annotated directly (1):
- tnfrsf14 (TNF receptor superfamily member 14): involved in, IBA
